Transcription factor: ZXDA (zinc finger X-linked duplicated A)
Species: Homo sapiens
Database: ChEA3 tissue library, liver
Content: genes co-expressed with the factor in samples of this tissue

Co-expressed genes (300):
RP11-340I6.6, ACTG1P22, FHP1, RBM17P1, MATN4, CNOT6LP1, RP11-488C13.1, ATP1B3P1, EFCAB14P1, CHTF8P1, HIGD1AP18, SLC25A38P1, FKBP4P2, SAP18P2, SEPHS1P4, RP3-472M2.2, ABC13-47656900H15.1, DOCK11P1, RWDD4P1, SPHAR, RTN3P1, BRD7P2, RP11-347H15.2, CA15P2, SLC31A1P1,
RP11-47G11.2, CTD-2666L21.3, AC126365.1, PPP1R42, IL6STP1, HOATZ, RP11-82K18.2, ATF4P4, AC136616.1, AC090602.2, RPS10P3, HSP90AA2P, AC005822.1, RP3-514P16.1, FAM120A2P, RP11-241F15.10, RPL9P28, RPL7P21, RP11-603B24.2, RP11-136C24.3, NRBF2P5, GAPDHP58, EEF1A1P19, RASGEF1C, RP11-290H9.2,
RP1-317E23.6, GXYLT1P5, CCDC121, FAM185BP, EEF1A1P2, DCANP1, KRT18P29, UBQLN4P1, TPI1P3, KRT8P2, RP1-179N16.3, NTN3, KLHL2P1, FAM221B, PDCD6IPP1, PMS2P9, SAMD15, FAM186B, DDX10P2, GXYLT1P6, RPL12P16, RP11-34P1.1, HNRNPA1P12, TTC16, IL9RP3,
MTX1LP, TLE1P1, ATP5F1AP2, ERICH6B, PCDHB12, HS6ST1P1, FTH1P11, RPL6P27, RP1-232L22__B.1, FP325317.1, EXD1, HAUS6P3, SPATA1, SYCE2, CIMAP1A, BNIP3P1, RPS4XP22, NAPSA, TMEM74, RP11-51O6.1, CCDC191, NAMPTP1, IFT56, EMC3-AS1, CH507-42P11.1,
NPM1P14, RPL21, CTD-3138B18.4, FTH1P10, PCDH11Y, LRRN2, NACC2, C19orf48P, SETP5, HES7, TRAF6, ZMYM2, RP11-468E2.2, SLED1, PPP4R1L, PSMD5, FOXK1, SCN2B, CLDN16, LRRC31, CCDC27, PMS2P3, ZBED8L, KCNG4, CRTAM,
DKC1, YARS2, ZKSCAN4, BTBD8, ZKSCAN5, KLHL36, LSMEM2, FAM135B, MROH7-TTC4, DTWD2, HS3ST3A1, CABLES1, UCK2, ZNF812P, KCTD19, CCAR1, MIGA1, CTD-2583A14.10, RAB28, ABC13-48559800H2.1, ZNF75A, PAQR3, HEATR6, PLEKHD1, POMK,
TMC5, SPPL2B, OR2A4, RABGGTB, AEBP2, FANCE, AP4E1, PTER, CTC1, CEP19, PAK2, TRIM62, CCDC112, MTPAP, RBMX, MTMR1, SNAPC2, FSD2, CDC5L, ANKRD36BP1, SNX13, ISLR2, SCAND3, TIMP4, RACK1,
RNF41, MYNN, VPS50, ARHGAP42, HERC3, FCGR2A, ESYT2, PRMT9, ALKBH1, DPP8, DHX40, EIF4A2, GDPD1, RP11-475C16.1, ZNF782, TAF1D, UTP15, CTD-2574D22.6, UPRT, CCNT1, NEMP1, GNL3, CCNL1, ATPSCKMT, SATB2,
UTP20, FBXW11, PMS2, HINT3, AREL1, FASTKD3, DORIP1, OPA3, GMEB1, PRR14L, PPP1R3F, FAM133CP, URB1, ZNF41, MCM9, ZZEF1, CPT1C, RHOT1, ATP7A, ZNF638, RC3H2, BRDT, NR2C2, CCDC43, FYTTD1,
SLC35F5, UBAP2, RP11-411B6.6, RBM15, KATNAL1, SIAE, GID4, AC004980.7, RIMS3, UBE4B, FLT3LG, RP11-113C12.8, B3GALNT2, CBL, ADCY3, DDX55, ZNF354C, ZMAT3, SNIP1, NEDD8-MDP1, HRNR, NEK1, NCR3LG1, MED7, OTUD4,
KIF3A, EGLN1, PIK3C2A, TRIM25, CSKMT, ZC3HAV1, RP11-54J7.2, RPL17, CTU2, DPP9, RORB, AAK1, SNURFL, RP4-800O15.3, ZNF519P2, WBP1LP11, AF254982.2, RP11-12D5.6, AC009969.1, MED13P1, RP13-483F6.2, RP11-434J24.3, BTBD7, RP11-42I10.3, RP11-521F1.1,
VN1R36P, AC087651.2, RP11-17E15.1, RP11-22K10.1, HSPE1P24, RP11-485B17.3, RP13-359K18.1, ABC9-43961700F1.1, AC004866.1, AC005042.1, AC006133.3, AC006499.9, AC007322.5, AC008622.1, AC008641.1, AC009121.1, LINC03052, AC010086.5, AC010154.2, AC010518.3, AC011380.1, AC012363.1, AC015818.6, AC016734.1, AC018902.1
